Organism: Macaca mulatta
Source: Gene Ontology annotations
Aspect: molecular function
Evidence codes: IEA electronic annotation

Genes annotated directly (1):
- PARP1 (poly(ADP-ribose) polymerase 1): enables, IEA

GO term: NAD+-histone H3S10 serine ADP-ribosyltransferase activity
Catalysis of the transfer of ADP-ribose groups to the serine-10 or an equivalent residue of the N-terminal tail of histone H3.
Identifier: GO:0140817
Synonyms: NAD+-histone H3-S10 serine ADP-ribosyltransferase activity; NAD+-histone-serine ADP-ribosyltransferase activity (H3-S10 specific)
Parent terms: is a NAD+-protein-serine ADP-ribosyltransferase activity
